Organism: Homo sapiens
Source: Harmonizome dataset DisGeNET Gene-Disease Associations
Set type: disease
Association: gene-disease associations curated from genetic association studies
Measurement: genetic association by data aggregation from genome-wide association and other genetic association studies

Genes (11):
- COL11A1 (collagen type XI alpha 1 chain)
- MYO7A (myosin VIIA)
- UCN (urocortin)
- GJB2 (gap junction protein beta 2)
- GJA1 (gap junction protein alpha 1)
- COCH (cochlin)
- GJB3 (gap junction protein beta 3)
- GJB6 (gap junction protein beta 6)
- GRXCR2 (glutaredoxin and cysteine rich domain containing 2)
- CDH23 (cadherin related 23)
- GJB4 (gap junction protein beta 4)

Gene set: Inherited Hearing Loss
Link: https://www.disgenet.org/browser/0/1/0/C0859886
